galanin-activated signaling pathway
Macaca mulatta, Gene Ontology annotations

The series of molecular signals generated as a consequence of the peptide neurotransmitter galanin binding to a cell surface receptor.

Identifier: GO:0090663
Synonyms: galanin-activated signalling pathway
Parent terms: is a neuropeptide signaling pathway
Aspect: biological process
Evidence codes: IBA biological aspect of ancestor; IEA electronic annotation

Genes annotated directly (2):
- GALR2 (galanin receptor 2): involved in, IBA; IEA
- GALR3 (galanin receptor 3): involved in, IBA; IEA
